# GO0008235 metalloexopeptidase activity

Organism: Homo sapiens
Source: miEAA, miRWalk GO mature

microRNAs (13):
hsa-let-7c-5p, hsa-miR-148b-3p, hsa-miR-335-5p, hsa-miR-155-5p, hsa-miR-186-5p, hsa-miR-98-5p, hsa-miR-26b-5p, hsa-miR-24-3p, hsa-miR-181a-5p, hsa-miR-124-3p, hsa-miR-16-5p, hsa-miR-92a-3p, hsa-miR-34a-5p
